TAMATINIB
Homo sapiens, Harmonizome dataset DGIdb Drug Targets 2026

Link: https://dgidb.org/results?searchType=drug&searchTerms=TAMATINIB
Set type: drug
Association: protein-drug associations by data aggregation and curation
Measurement: association by data aggregation

Genes (81):
- DYRK4 (dual specificity tyrosine phosphorylation regulated kinase 4)
- FLT3 (fms related receptor tyrosine kinase 3)
- MAP3K10 (mitogen-activated protein kinase kinase kinase 10)
- MARK4 (microtubule affinity regulating kinase 4)
- TSSK1B (testis specific serine kinase 1B)
- PTK6 (protein tyrosine kinase 6)
- NEK4 (NIMA related kinase 4)
- PLK3 (polo like kinase 3)
- SYK (spleen associated tyrosine kinase)
- SIK2 (salt inducible kinase 2)
- NEK2 (NIMA related kinase 2)
- HIPK2 (homeodomain interacting protein kinase 2)
- FER (FER tyrosine kinase)
- IKBKE (inhibitor of nuclear factor kappa B kinase subunit epsilon)
- PAK1 (p21 (RAC1) activated kinase 1)
- TBK1 (TANK binding kinase 1)
- DAPK3 (death associated protein kinase 3)
- TNK2 (tyrosine kinase non receptor 2)
- STK17A (serine/threonine kinase 17a)
- CAMK2G (calcium/calmodulin dependent protein kinase II gamma)
- MKNK2 (MAPK interacting serine/threonine kinase 2)
- HCK (HCK proto-oncogene, Src family tyrosine kinase)
- CSNK2A1 (casein kinase 2 alpha 1)
- PRKACA (protein kinase cAMP-activated catalytic subunit alpha)
- CDC7 (cell division cycle 7)
- PAK4 (p21 (RAC1) activated kinase 4)
- LYN (LYN proto-oncogene, Src family tyrosine kinase)
- EPHA2 (EPH receptor A2)
- MARK3 (microtubule affinity regulating kinase 3)
- IRAK1 (interleukin 1 receptor associated kinase 1)
- MAPK13 (mitogen-activated protein kinase 13)
- PDPK1 (3-phosphoinositide dependent protein kinase 1)
- PIM3 (Pim-3 proto-oncogene, serine/threonine kinase)
- PRKCG (protein kinase C gamma)
- MAPK12 (mitogen-activated protein kinase 12)
- ITK (IL2 inducible T cell kinase)
- FRK (fyn related Src family tyrosine kinase)
- SLK (STE20 like kinase)
- TAOK1 (TAO kinase 1)
- GSK3A (glycogen synthase kinase 3 alpha)
- PRKD2 (protein kinase D2)
- PLK4 (polo like kinase 4)
- PTK2 (protein tyrosine kinase 2)
- PRKD3 (protein kinase D3)
- IRAK4 (interleukin 1 receptor associated kinase 4)
- FYN (FYN proto-oncogene, Src family tyrosine kinase)
- MAPK9 (mitogen-activated protein kinase 9)
- RPS6KB1 (ribosomal protein S6 kinase B1)
- BLK (BLK proto-oncogene, Src family tyrosine kinase)
- LRRK2 (leucine rich repeat kinase 2)
- BTK (Bruton tyrosine kinase)
- RET (ret proto-oncogene)
- ROS1 (ROS proto-oncogene 1, receptor tyrosine kinase)
- CHEK1 (checkpoint kinase 1)
- MAPK10 (mitogen-activated protein kinase 10)
- CLK4 (CDC like kinase 4)
- NTRK3 (neurotrophic receptor tyrosine kinase 3)
- ERBB4 (erb-b2 receptor tyrosine kinase 4)
- CDK5 (cyclin dependent kinase 5)
- MAPK8 (mitogen-activated protein kinase 8)
- NTRK2 (neurotrophic receptor tyrosine kinase 2)
- INSR (insulin receptor)
- IGF1R (insulin like growth factor 1 receptor)
- SRC (SRC proto-oncogene, non-receptor tyrosine kinase)
- LCK (LCK proto-oncogene, Src family tyrosine kinase)
- TYK2 (tyrosine kinase 2)
- AURKA (aurora kinase A)
- PDGFRA (platelet derived growth factor receptor alpha)
- CDK1 (cyclin dependent kinase 1)
- FLT1 (fms related receptor tyrosine kinase 1)
- JAK3 (Janus kinase 3)
- FGFR3 (fibroblast growth factor receptor 3)
- PDGFRB (platelet derived growth factor receptor beta)
- CDK2 (cyclin dependent kinase 2)
- MET (MET proto-oncogene, receptor tyrosine kinase)
- ALK (ALK receptor tyrosine kinase)
- FGFR1 (fibroblast growth factor receptor 1)
- ERBB2 (erb-b2 receptor tyrosine kinase 2)
- KDR (kinase insert domain receptor)
- YES1 (YES proto-oncogene 1, Src family tyrosine kinase)
- EGFR (epidermal growth factor receptor)
